# protein arginine N5-methyltransferase activity

Organism: Schizosaccharomyces pombe
Source: Gene Ontology annotations
Aspect: molecular function
Evidence codes: IBA biological aspect of ancestor

Catalysis of the transfer of a methyl group from S-adenosyl-L-methionine to the delta-nitrogen atom of peptidyl-arginine residues. The reaction is S-adenosyl-L-methionine + [protein]-L-arginine = S-adenosyl-L-homocysteine + [protein]-N5-methyl-L-arginine.

Genes annotated directly (1):
- rmt2 (N-methyltransferase): enables, IBA

Identifier: GO:0019702
Synonyms: protein arginine N5-methylase activity; protein-arginine delta-N-methyltransferase activity; protein-arginine N5-methyltransferase activity; type IV PRMT activity; type IV protein arginine methyltransferase activity
Parent terms: is a protein-arginine N-methyltransferase activity
